Organism: Xenopus tropicalis
Source: Alliance of Genome Resources disease annotations
Evidence codes: IEA electronic annotation

Associated genes (2):
- evc (EvC ciliary complex subunit 1): implicated via orthology, IEA based on EVC (Hsa)
- evc2 (Ellis van Creveld syndrome 2): implicated via orthology, IEA based on EVC2 (Hsa)

Disease: Weyers acrofacial dysostosis
An acrofacial dysostosis characterized by dental anomalies, nail dystrophy, postaxial polydactyly, and mild short stature that has material basis in heterozygous mutation in the genes EVC2 or EVC on chromosome 4p16.2.
Identifier: DOID:0111571
Synonyms: acrodental dysostosis of Weyers; acrofacial dysostosis of Weyers; acrofacial dysostosis, Weyers type; Curry Hall syndrome; WAD; Weyers acrodental dysostosis
Parent terms: is a autosomal dominant disease; is a acrofacial dysostosis; is a Congenital Limb Deformities; is a Multiple Abnormalities; is a Tooth Abnormalities
